Stargardt disease 5
Homo sapiens, Alliance of Genome Resources disease annotations

A stargardt disease that is characterized by onset of macular dystrophy in the fifth decade of life, with mildly reduced visual acuity and normal amplitudes on electroretinography and has material basis in homozygous mutation in the RDH8 gene on chromosome 19p13.

Identifier: DOID:0061240
Synonyms: STGD5
Parent terms: is a autosomal recessive disease; is a Stargardt disease
Evidence codes: IAGP association of genotype and phenotype

Associated genes (1):
- RDH8 (retinol dehydrogenase 8): implicated, IAGP
